Organism: Xenopus tropicalis
Source: Gene Ontology annotations
Aspect: biological process
Evidence codes: ISS sequence or structural similarity

Genes annotated directly (1):
- bglap (bone gamma-carboxyglutamate protein): acts upstream of or within, ISS

GO term: type B pancreatic cell proliferation
The multiplication or reproduction of pancreatic B cells, resulting in the expansion of an pancreatic B cell population. Pancreatic B cell are cells of the pancreas that secrete insulin.
Identifier: GO:0044342
Synonyms: pancreatic B cell proliferation; pancreatic beta cell proliferation
Parent terms: is a epithelial cell proliferation
